Organism: Mus musculus
Source: Mouse Genome Informatics, Mammalian Phenotype annotations of single-gene genotypes

Genes whose perturbation gives this phenotype (6):
- Arnt2 (aryl hydrocarbon receptor nuclear translocator 2): Arnt2<tm1Yfk>/Arnt2<tm1Yfk> PMID:11318878
- Avp (arginine vasopressin): Avp<tm1Hari>/Avp<+> PMID:19297548
- Grn (granulin): Grn<tm1.1Aidi>/Grn<tm1.1Aidi> PMID:30271659
- Otp (orthopedia homeobox): Otp<tm1Tlu>/Otp<tm1Tlu> PMID:11071765
- Sim1 (single-minded family bHLH transcription factor 1): Sim1<tm1Fan>/Sim1<tm1Fan> PMID:9784500
- Tet1 (tet methylcytosine dioxygenase 1): Tet1<tuft>/Tet1<tuft> PMID:22246904

Phenotype: abnormal supraoptic nucleus morphology
any structural anomaly of a group of cells in the hypothalamus located over the lateral border of the optic tract; neurons produce and transport vasopressin
Identifier: MP:0008846
Parent terms: is a abnormal hypothalamic nucleus morphology
